phospholipase C-activating angiotensin-activated signaling pathway
Bos taurus, Gene Ontology annotations

A phospholipase C-activating G protein-coupled receptor signaling pathway initiated by angiotensin binding to its receptor on the surface of a target cell, and ending with the regulation of a downstream cellular process, e.g. transcription.

Identifier: GO:0086097
Synonyms: angiotensin-mediated signaling pathway via activation of phospholipase C; Gq-coupled angiotensin receptor signaling pathway; phospholipase C-activating angiotensin receptor signaling pathway; PLC-activating angiotensin receptor signaling pathway
Parent terms: is a phospholipase C-activating G protein-coupled receptor signaling pathway; is a angiotensin-activated signaling pathway
Aspect: biological process
Evidence codes: IEA electronic annotation

Genes annotated directly (3):
- AGTR1 (angiotensin II receptor type 1): involved in, IEA
- MAS1 (MAS1 proto-oncogene, G protein-coupled receptor): involved in, IEA
- ACTN2 (actinin alpha 2): involved in, IEA
